Gene list: intracellular mRNA localization
Species: Danio rerio
Database: FishEnrichr library Phenotype GeneRIF
Set type: genes linked to the term through PubMed papers that mention both

Genes (9):
- btr22 (bloodthirsty-related gene family, member 22)
- ccnd1 (cyclin D1)
- dazl (deleted in azoospermia like)
- grip2a (glutamate receptor interacting protein 2a)
- mos (MOS proto-oncogene, serine/threonine kinase)
- nanog (nanog homeobox)
- wnt8a (wingless-type MMTV integration site family, member 8a)
- wwtr1 (WW domain containing transcription regulator 1)
- yap1 (Yes1 associated transcriptional regulator)
